abnormal vomeronasal cartilage morphology
Mus musculus, Mouse Genome Informatics, Mammalian Phenotype annotations of single-gene genotypes

any structural anomaly of the narrow process of cartilage found between the vomer and the cartilage of the nasal septum; it lies below, but is not connected to, the rudimentary vomeronasal organ

Identifier: MP:0031457
Synonyms: abnormal Huschke's cartilage morphology; abnormal Jacobson's cartilage morphology
Parent terms: is a abnormal nasal cartilage morphology

Genes whose perturbation gives this phenotype (2):
- Vax1 (ventral anterior homeobox 1): Vax1<tm1Pgr>/Vax1<tm1Pgr> PMID:28771384
- Tmem107 (transmembrane protein 107): Tmem107<tm1Lex>/Tmem107<tm1Lex> PMID:28954202
